Organism: Homo sapiens
Source: miEAA, KEGG mature

microRNAs (1109):
hsa-let-7a-2-3p, hsa-let-7a-3p, hsa-let-7a-5p, hsa-let-7b-3p, hsa-let-7b-5p, hsa-let-7c-3p, hsa-let-7c-5p, hsa-let-7d-5p, hsa-let-7e-5p, hsa-let-7f-1-3p, hsa-let-7f-2-3p, hsa-let-7f-5p, hsa-let-7g-3p, hsa-let-7g-5p, hsa-let-7i-5p, hsa-miR-1-3p, hsa-miR-100-5p, hsa-miR-101-3p, hsa-miR-103a-3p, hsa-miR-106a-3p, hsa-miR-106a-5p, hsa-miR-106b-5p, hsa-miR-107, hsa-miR-10a-3p, hsa-miR-10a-5p,
hsa-miR-10b-5p, hsa-miR-1185-1-3p, hsa-miR-1185-2-3p, hsa-miR-1193, hsa-miR-1199-3p, hsa-miR-1199-5p, hsa-miR-1200, hsa-miR-1206, hsa-miR-1207-3p, hsa-miR-1208, hsa-miR-122-5p, hsa-miR-1224-3p, hsa-miR-1224-5p, hsa-miR-1225-3p, hsa-miR-1228-3p, hsa-miR-122b-3p, hsa-miR-122b-5p, hsa-miR-1233-3p, hsa-miR-1233-5p, hsa-miR-1234-3p, hsa-miR-1236-3p, hsa-miR-1237-3p, hsa-miR-1238-3p, hsa-miR-124-3p, hsa-miR-1243,
hsa-miR-1244, hsa-miR-1245b-3p, hsa-miR-1246, hsa-miR-1247-3p, hsa-miR-1248, hsa-miR-1249-3p, hsa-miR-1249-5p, hsa-miR-1252-3p, hsa-miR-1252-5p, hsa-miR-1253, hsa-miR-1255a, hsa-miR-1255b-5p, hsa-miR-1257, hsa-miR-125a-3p, hsa-miR-125a-5p, hsa-miR-125b-2-3p, hsa-miR-125b-5p, hsa-miR-126-3p, hsa-miR-126-5p, hsa-miR-1260a, hsa-miR-1260b, hsa-miR-1263, hsa-miR-1265, hsa-miR-1266-3p, hsa-miR-127-3p,
hsa-miR-1270, hsa-miR-1271-5p, hsa-miR-1273h-5p, hsa-miR-1276, hsa-miR-1277-5p, hsa-miR-128-3p, hsa-miR-1281, hsa-miR-1284, hsa-miR-1285-3p, hsa-miR-1286, hsa-miR-129-1-3p, hsa-miR-129-5p, hsa-miR-1292-3p, hsa-miR-1293, hsa-miR-1294, hsa-miR-1296-3p, hsa-miR-1297, hsa-miR-1299, hsa-miR-1301-3p, hsa-miR-1302, hsa-miR-1303, hsa-miR-1304-3p, hsa-miR-1304-5p, hsa-miR-1305, hsa-miR-1307-3p,
hsa-miR-130a-3p, hsa-miR-130a-5p, hsa-miR-130b-3p, hsa-miR-130b-5p, hsa-miR-1321, hsa-miR-133b, hsa-miR-1343-3p, hsa-miR-1343-5p, hsa-miR-135a-5p, hsa-miR-136-5p, hsa-miR-138-1-3p, hsa-miR-138-2-3p, hsa-miR-138-5p, hsa-miR-139-5p, hsa-miR-140-5p, hsa-miR-142-3p, hsa-miR-142-5p, hsa-miR-143-3p, hsa-miR-143-5p, hsa-miR-145-3p, hsa-miR-1468-3p, hsa-miR-146a-5p, hsa-miR-146b-5p, hsa-miR-1470, hsa-miR-1471,
hsa-miR-147a, hsa-miR-148a-3p, hsa-miR-148a-5p, hsa-miR-148b-3p, hsa-miR-148b-5p, hsa-miR-149-3p, hsa-miR-149-5p, hsa-miR-150-5p, hsa-miR-152-3p, hsa-miR-153-3p, hsa-miR-153-5p, hsa-miR-154-5p, hsa-miR-155-5p, hsa-miR-15a-3p, hsa-miR-15a-5p, hsa-miR-15b-5p, hsa-miR-16-1-3p, hsa-miR-16-5p, hsa-miR-17-5p, hsa-miR-181a-2-3p, hsa-miR-181a-5p, hsa-miR-181b-2-3p, hsa-miR-181b-3p, hsa-miR-181b-5p, hsa-miR-181c-5p,
hsa-miR-181d-5p, hsa-miR-182-5p, hsa-miR-1827, hsa-miR-183-5p, hsa-miR-184, hsa-miR-185-3p, hsa-miR-185-5p, hsa-miR-186-3p, hsa-miR-186-5p, hsa-miR-188-3p, hsa-miR-188-5p, hsa-miR-18a-3p, hsa-miR-18a-5p, hsa-miR-18b-5p, hsa-miR-1909-5p, hsa-miR-190a-3p, hsa-miR-190b-5p, hsa-miR-191-5p, hsa-miR-1910-3p, hsa-miR-1910-5p, hsa-miR-1913, hsa-miR-1914-3p, hsa-miR-1915-3p, hsa-miR-1915-5p, hsa-miR-192-3p,
hsa-miR-192-5p, hsa-miR-193a-3p, hsa-miR-193b-3p, hsa-miR-193b-5p, hsa-miR-194-3p, hsa-miR-195-5p, hsa-miR-196a-5p, hsa-miR-196b-5p, hsa-miR-197-3p, hsa-miR-1976, hsa-miR-198, hsa-miR-199a-3p, hsa-miR-199a-5p, hsa-miR-199b-3p, hsa-miR-19a-3p, hsa-miR-19a-5p, hsa-miR-19b-1-5p, hsa-miR-19b-2-5p, hsa-miR-19b-3p, hsa-miR-200a-5p, hsa-miR-200b-3p, hsa-miR-200b-5p, hsa-miR-200c-3p, hsa-miR-202-3p, hsa-miR-203a-3p,
hsa-miR-203a-5p, hsa-miR-204-3p, hsa-miR-204-5p, hsa-miR-205-3p, hsa-miR-205-5p, hsa-miR-2052, hsa-miR-206, hsa-miR-208a-5p, hsa-miR-208b-5p, hsa-miR-20a-3p, hsa-miR-20a-5p, hsa-miR-20b-5p, hsa-miR-21-3p, hsa-miR-21-5p, hsa-miR-210-3p, hsa-miR-211-3p, hsa-miR-211-5p, hsa-miR-2113, hsa-miR-2114-3p, hsa-miR-2115-5p, hsa-miR-212-3p, hsa-miR-212-5p, hsa-miR-214-3p, hsa-miR-214-5p, hsa-miR-215-5p,
hsa-miR-216b-3p, hsa-miR-216b-5p, hsa-miR-218-5p, hsa-miR-22-3p, hsa-miR-221-3p, hsa-miR-222-3p, hsa-miR-223-5p, hsa-miR-224-5p, hsa-miR-2276-3p, hsa-miR-2276-5p, hsa-miR-2277-3p, hsa-miR-2278, hsa-miR-2392, hsa-miR-23a-3p, hsa-miR-23a-5p, hsa-miR-23b-3p, hsa-miR-23b-5p, hsa-miR-23c, hsa-miR-24-2-5p, hsa-miR-24-3p, hsa-miR-2467-3p, hsa-miR-2682-3p, hsa-miR-2682-5p, hsa-miR-26a-1-3p, hsa-miR-26a-5p,
hsa-miR-26b-5p, hsa-miR-27a-3p, hsa-miR-27b-3p, hsa-miR-2861, hsa-miR-297, hsa-miR-298, hsa-miR-29a-3p, hsa-miR-29a-5p, hsa-miR-29b-3p, hsa-miR-29c-3p, hsa-miR-301a-3p, hsa-miR-301b-3p, hsa-miR-302a-3p, hsa-miR-302a-5p, hsa-miR-302b-3p, hsa-miR-302b-5p, hsa-miR-302c-3p, hsa-miR-302d-3p, hsa-miR-302d-5p, hsa-miR-302e, hsa-miR-3065-3p, hsa-miR-3074-5p, hsa-miR-30a-5p, hsa-miR-30b-3p, hsa-miR-30b-5p,
hsa-miR-30c-1-3p, hsa-miR-30c-2-3p, hsa-miR-30c-5p, hsa-miR-30d-5p, hsa-miR-30e-5p, hsa-miR-31-5p, hsa-miR-3115, hsa-miR-3117-3p, hsa-miR-3120-3p, hsa-miR-3121-3p, hsa-miR-3121-5p, hsa-miR-3124-3p, hsa-miR-3125, hsa-miR-3126-5p, hsa-miR-3129-5p, hsa-miR-3134, hsa-miR-3135a, hsa-miR-3135b, hsa-miR-3136-3p, hsa-miR-3140-3p, hsa-miR-3147, hsa-miR-3148, hsa-miR-3150a-3p, hsa-miR-3150b-3p, hsa-miR-3153,
hsa-miR-3156-3p, hsa-miR-3157-5p, hsa-miR-3160-5p, hsa-miR-3161, hsa-miR-3163, hsa-miR-3169, hsa-miR-3170, hsa-miR-3173-3p, hsa-miR-3174, hsa-miR-3175, hsa-miR-3177-5p, hsa-miR-3179, hsa-miR-3180-5p, hsa-miR-3182, hsa-miR-3184-5p, hsa-miR-3187-3p, hsa-miR-3187-5p, hsa-miR-3189-3p, hsa-miR-3189-5p, hsa-miR-3190-5p, hsa-miR-3191-5p, hsa-miR-3194-3p, hsa-miR-32-3p, hsa-miR-3200-5p, hsa-miR-3202,
hsa-miR-320a-3p, hsa-miR-323a-5p, hsa-miR-323b-3p, hsa-miR-324-3p, hsa-miR-324-5p, hsa-miR-326, hsa-miR-329-3p, hsa-miR-330-3p, hsa-miR-330-5p, hsa-miR-331-3p, hsa-miR-335-3p, hsa-miR-335-5p, hsa-miR-338-3p, hsa-miR-339-5p, hsa-miR-33a-3p, hsa-miR-33a-5p, hsa-miR-33b-5p, hsa-miR-340-3p, hsa-miR-340-5p, hsa-miR-342-3p, hsa-miR-342-5p, hsa-miR-346, hsa-miR-34a-3p, hsa-miR-34a-5p, hsa-miR-34b-3p,
hsa-miR-34b-5p, hsa-miR-34c-5p, hsa-miR-3529-5p, hsa-miR-3606-3p, hsa-miR-3609, hsa-miR-361-3p, hsa-miR-3611, hsa-miR-3612, hsa-miR-3613-3p, hsa-miR-3613-5p, hsa-miR-3614-3p, hsa-miR-3616-3p, hsa-miR-362-3p, hsa-miR-3622a-3p, hsa-miR-3622b-3p, hsa-miR-363-5p, hsa-miR-3648, hsa-miR-3650, hsa-miR-3652, hsa-miR-3659, hsa-miR-365a-3p, hsa-miR-3660, hsa-miR-3662, hsa-miR-3663-5p, hsa-miR-3666,
hsa-miR-3667-5p, hsa-miR-3672, hsa-miR-3678-3p, hsa-miR-3689a-3p, hsa-miR-3689b-3p, hsa-miR-3689c, hsa-miR-369-3p, hsa-miR-3692-3p, hsa-miR-3714, hsa-miR-372-3p, hsa-miR-373-3p, hsa-miR-374a-5p, hsa-miR-374b-5p, hsa-miR-375-3p, hsa-miR-376a-5p, hsa-miR-376c-3p, hsa-miR-377-3p, hsa-miR-377-5p, hsa-miR-378a-3p, hsa-miR-378a-5p, hsa-miR-378j, hsa-miR-379-5p, hsa-miR-380-5p, hsa-miR-382-5p, hsa-miR-383-3p,
hsa-miR-383-5p, hsa-miR-3907, hsa-miR-3912-3p, hsa-miR-3913-3p, hsa-miR-3914, hsa-miR-3915, hsa-miR-3916, hsa-miR-3919, hsa-miR-3922-5p, hsa-miR-3924, hsa-miR-3928-3p, hsa-miR-3929, hsa-miR-3934-5p, hsa-miR-3940-5p, hsa-miR-3941, hsa-miR-3942-3p, hsa-miR-3944-5p, hsa-miR-3973, hsa-miR-3974, hsa-miR-3975, hsa-miR-3976, hsa-miR-409-3p, hsa-miR-409-5p, hsa-miR-410-3p, hsa-miR-411-5p,
hsa-miR-421, hsa-miR-423-5p, hsa-miR-424-5p, hsa-miR-425-5p, hsa-miR-4252, hsa-miR-4257, hsa-miR-4260, hsa-miR-4261, hsa-miR-4262, hsa-miR-4268, hsa-miR-4269, hsa-miR-4270, hsa-miR-4271, hsa-miR-4272, hsa-miR-4273, hsa-miR-4275, hsa-miR-4279, hsa-miR-4280, hsa-miR-4282, hsa-miR-4284, hsa-miR-4287, hsa-miR-429, hsa-miR-4295, hsa-miR-4297, hsa-miR-4298,
hsa-miR-4303, hsa-miR-4305, hsa-miR-4306, hsa-miR-431-5p, hsa-miR-4311, hsa-miR-4313, hsa-miR-4316, hsa-miR-432-3p, hsa-miR-432-5p, hsa-miR-4420, hsa-miR-4421, hsa-miR-4422, hsa-miR-4423-5p, hsa-miR-4425, hsa-miR-4428, hsa-miR-4430, hsa-miR-4433a-3p, hsa-miR-4433b-3p, hsa-miR-4434, hsa-miR-4435, hsa-miR-4436a, hsa-miR-4441, hsa-miR-4443, hsa-miR-4446-5p, hsa-miR-4448,
hsa-miR-4450, hsa-miR-4451, hsa-miR-4454, hsa-miR-4455, hsa-miR-4457, hsa-miR-4458, hsa-miR-4464, hsa-miR-4465, hsa-miR-4469, hsa-miR-4475, hsa-miR-4477a, hsa-miR-4478, hsa-miR-448, hsa-miR-4482-3p, hsa-miR-4483, hsa-miR-4484, hsa-miR-4485-5p, hsa-miR-4495, hsa-miR-4496, hsa-miR-449a, hsa-miR-449b-3p, hsa-miR-449b-5p, hsa-miR-449c-5p, hsa-miR-4500, hsa-miR-4503,
hsa-miR-4506, hsa-miR-450a-2-3p, hsa-miR-450a-5p, hsa-miR-4510, hsa-miR-4514, hsa-miR-4516, hsa-miR-4519, hsa-miR-451a, hsa-miR-451b, hsa-miR-4521, hsa-miR-4524a-3p, hsa-miR-4524a-5p, hsa-miR-4524b-5p, hsa-miR-4526, hsa-miR-4529-5p, hsa-miR-4530, hsa-miR-4531, hsa-miR-4533, hsa-miR-4536-5p, hsa-miR-4537, hsa-miR-4539, hsa-miR-454-3p, hsa-miR-455-3p, hsa-miR-455-5p, hsa-miR-4633-3p,
hsa-miR-4634, hsa-miR-4635, hsa-miR-4638-5p, hsa-miR-4639-3p, hsa-miR-4639-5p, hsa-miR-4640-3p, hsa-miR-4643, hsa-miR-4644, hsa-miR-4645-3p, hsa-miR-4646-5p, hsa-miR-4649-3p, hsa-miR-4650-3p, hsa-miR-4651, hsa-miR-4652-3p, hsa-miR-4658, hsa-miR-4659a-3p, hsa-miR-4659a-5p, hsa-miR-4659b-3p, hsa-miR-4659b-5p, hsa-miR-466, hsa-miR-4662a-3p, hsa-miR-4663, hsa-miR-4664-5p, hsa-miR-4666a-3p, hsa-miR-4666a-5p,
hsa-miR-4666b, hsa-miR-4667-3p, hsa-miR-4667-5p, hsa-miR-4668-3p, hsa-miR-4668-5p, hsa-miR-4670-3p, hsa-miR-4671-3p, hsa-miR-4672, hsa-miR-4676-5p, hsa-miR-4677-5p, hsa-miR-4681, hsa-miR-4683, hsa-miR-4684-5p, hsa-miR-4685-3p, hsa-miR-4689, hsa-miR-4690-3p, hsa-miR-4691-3p, hsa-miR-4691-5p, hsa-miR-4692, hsa-miR-4694-3p, hsa-miR-4695-5p, hsa-miR-4698, hsa-miR-4699-3p, hsa-miR-4700-5p, hsa-miR-4701-5p,
hsa-miR-4705, hsa-miR-4708-3p, hsa-miR-4708-5p, hsa-miR-4709-3p, hsa-miR-4709-5p, hsa-miR-4710, hsa-miR-4711-3p, hsa-miR-4711-5p, hsa-miR-4715-5p, hsa-miR-4716-3p, hsa-miR-4716-5p, hsa-miR-4719, hsa-miR-4720-3p, hsa-miR-4722-3p, hsa-miR-4722-5p, hsa-miR-4723-5p, hsa-miR-4724-5p, hsa-miR-4725-3p, hsa-miR-4726-3p, hsa-miR-4727-5p, hsa-miR-4728-5p, hsa-miR-4731-5p, hsa-miR-4735-3p, hsa-miR-4739, hsa-miR-4742-5p,
hsa-miR-4746-3p, hsa-miR-4747-5p, hsa-miR-4748, hsa-miR-4753-3p, hsa-miR-4755-3p, hsa-miR-4755-5p, hsa-miR-4756-3p, hsa-miR-4756-5p, hsa-miR-4758-3p, hsa-miR-4759, hsa-miR-4760-5p, hsa-miR-4762-5p, hsa-miR-4764-5p, hsa-miR-4768-3p, hsa-miR-4768-5p, hsa-miR-4769-3p, hsa-miR-4772-3p, hsa-miR-4778-3p, hsa-miR-4779, hsa-miR-4780, hsa-miR-4781-3p, hsa-miR-4782-5p, hsa-miR-4784, hsa-miR-4787-3p, hsa-miR-4789-3p,
hsa-miR-4789-5p, hsa-miR-4793-3p, hsa-miR-4795-3p, hsa-miR-4795-5p, hsa-miR-4796-3p, hsa-miR-4797-5p, hsa-miR-4802-3p, hsa-miR-4803, hsa-miR-4804-3p, hsa-miR-483-5p, hsa-miR-484, hsa-miR-485-3p, hsa-miR-485-5p, hsa-miR-490-3p, hsa-miR-491-3p, hsa-miR-491-5p, hsa-miR-493-3p, hsa-miR-493-5p, hsa-miR-494-3p, hsa-miR-495-3p, hsa-miR-495-5p, hsa-miR-497-5p, hsa-miR-498-5p, hsa-miR-5000-3p, hsa-miR-5001-3p,
hsa-miR-5003-3p, hsa-miR-5006-3p, hsa-miR-5008-5p, hsa-miR-5009-3p, hsa-miR-500a-5p, hsa-miR-500b-3p, hsa-miR-501-5p, hsa-miR-5010-3p, hsa-miR-5011-5p, hsa-miR-503-3p, hsa-miR-503-5p, hsa-miR-504-3p, hsa-miR-5047, hsa-miR-505-3p, hsa-miR-506-3p, hsa-miR-508-5p, hsa-miR-5087, hsa-miR-5088-3p, hsa-miR-5089-5p, hsa-miR-5100, hsa-miR-511-3p, hsa-miR-511-5p, hsa-miR-513a-3p, hsa-miR-513a-5p, hsa-miR-513b-5p,
hsa-miR-513c-3p, hsa-miR-516b-5p, hsa-miR-5186, hsa-miR-5189-5p, hsa-miR-518a-5p, hsa-miR-518c-5p, hsa-miR-5190, hsa-miR-5192, hsa-miR-5194, hsa-miR-5196-5p, hsa-miR-5197-3p, hsa-miR-519a-3p, hsa-miR-519b-3p, hsa-miR-519c-3p, hsa-miR-519d-3p, hsa-miR-520a-3p, hsa-miR-520a-5p, hsa-miR-520b-3p, hsa-miR-520c-3p, hsa-miR-520d-3p, hsa-miR-520e-3p, hsa-miR-520f-3p, hsa-miR-520g-3p, hsa-miR-520h, hsa-miR-525-3p,
hsa-miR-525-5p, hsa-miR-526b-3p, hsa-miR-526b-5p, hsa-miR-527, hsa-miR-539-3p, hsa-miR-539-5p, hsa-miR-541-3p, hsa-miR-541-5p, hsa-miR-542-3p, hsa-miR-544a, hsa-miR-545-3p, hsa-miR-545-5p, hsa-miR-548a-5p, hsa-miR-548ab, hsa-miR-548ac, hsa-miR-548ad-5p, hsa-miR-548ae-3p, hsa-miR-548ae-5p, hsa-miR-548ah-3p, hsa-miR-548ah-5p, hsa-miR-548aj-3p, hsa-miR-548aj-5p, hsa-miR-548ak, hsa-miR-548am-3p, hsa-miR-548am-5p,
hsa-miR-548an, hsa-miR-548ao-5p, hsa-miR-548ap-5p, hsa-miR-548aq-3p, hsa-miR-548aq-5p, hsa-miR-548ar-5p, hsa-miR-548as-5p, hsa-miR-548au-3p, hsa-miR-548au-5p, hsa-miR-548av-5p, hsa-miR-548aw, hsa-miR-548ax, hsa-miR-548ay-5p, hsa-miR-548az-5p, hsa-miR-548b-5p, hsa-miR-548bb-3p, hsa-miR-548bb-5p, hsa-miR-548c-3p, hsa-miR-548c-5p, hsa-miR-548d-3p, hsa-miR-548d-5p, hsa-miR-548e-5p, hsa-miR-548f-5p, hsa-miR-548g-5p, hsa-miR-548h-3p,
hsa-miR-548h-5p, hsa-miR-548i, hsa-miR-548j-3p, hsa-miR-548j-5p, hsa-miR-548k, hsa-miR-548l, hsa-miR-548o-5p, hsa-miR-548p, hsa-miR-548s, hsa-miR-548t-5p, hsa-miR-548w, hsa-miR-548x-3p, hsa-miR-548x-5p, hsa-miR-548y, hsa-miR-548z, hsa-miR-552-3p, hsa-miR-554, hsa-miR-556-5p, hsa-miR-5572, hsa-miR-558, hsa-miR-5580-3p, hsa-miR-5581-5p, hsa-miR-5587-5p, hsa-miR-5589-5p, hsa-miR-559,
hsa-miR-5590-3p, hsa-miR-561-3p, hsa-miR-562, hsa-miR-563, hsa-miR-567, hsa-miR-568, hsa-miR-5680, hsa-miR-5683, hsa-miR-5685, hsa-miR-5687, hsa-miR-5688, hsa-miR-5689, hsa-miR-569, hsa-miR-5692a, hsa-miR-5692b, hsa-miR-5692c, hsa-miR-5697, hsa-miR-5698, hsa-miR-5699-3p, hsa-miR-5699-5p, hsa-miR-570-3p, hsa-miR-5703, hsa-miR-5706, hsa-miR-574-5p, hsa-miR-575,
hsa-miR-576-3p, hsa-miR-578, hsa-miR-588, hsa-miR-589-5p, hsa-miR-590-3p, hsa-miR-591, hsa-miR-593-3p, hsa-miR-593-5p, hsa-miR-595, hsa-miR-599, hsa-miR-602, hsa-miR-603, hsa-miR-605-3p, hsa-miR-605-5p, hsa-miR-6074, hsa-miR-6077, hsa-miR-608, hsa-miR-6083, hsa-miR-6086, hsa-miR-6089, hsa-miR-609, hsa-miR-610, hsa-miR-612, hsa-miR-6126, hsa-miR-6127,
hsa-miR-6129, hsa-miR-6130, hsa-miR-6133, hsa-miR-6134, hsa-miR-615-3p, hsa-miR-616-5p, hsa-miR-619-5p, hsa-miR-620, hsa-miR-623, hsa-miR-624-5p, hsa-miR-625-5p, hsa-miR-627-3p, hsa-miR-629-5p, hsa-miR-630, hsa-miR-634, hsa-miR-636, hsa-miR-642a-3p, hsa-miR-642a-5p, hsa-miR-642b-3p, hsa-miR-646, hsa-miR-648, hsa-miR-6499-3p, hsa-miR-650, hsa-miR-6500-3p, hsa-miR-6500-5p,
hsa-miR-6501-5p, hsa-miR-6503-3p, hsa-miR-6504-3p, hsa-miR-6505-5p, hsa-miR-6506-5p, hsa-miR-6507-5p, hsa-miR-651-3p, hsa-miR-6511a-5p, hsa-miR-6512-3p, hsa-miR-6513-3p, hsa-miR-6515-3p, hsa-miR-6515-5p, hsa-miR-6516-5p, hsa-miR-652-3p, hsa-miR-653-3p, hsa-miR-654-5p, hsa-miR-655-5p, hsa-miR-656-3p, hsa-miR-661, hsa-miR-663b, hsa-miR-665, hsa-miR-668-3p, hsa-miR-670-3p, hsa-miR-670-5p, hsa-miR-6715a-3p,
hsa-miR-6715b-5p, hsa-miR-6719-3p, hsa-miR-6720-5p, hsa-miR-6721-5p, hsa-miR-6727-3p, hsa-miR-6728-3p, hsa-miR-6729-3p, hsa-miR-6730-3p, hsa-miR-6731-5p, hsa-miR-6732-3p, hsa-miR-6733-3p, hsa-miR-6733-5p, hsa-miR-6734-3p, hsa-miR-6734-5p, hsa-miR-6735-3p, hsa-miR-6737-5p, hsa-miR-6738-3p, hsa-miR-6738-5p, hsa-miR-6739-3p, hsa-miR-6739-5p, hsa-miR-6740-5p, hsa-miR-6742-3p, hsa-miR-6744-5p, hsa-miR-6745, hsa-miR-6746-5p,
hsa-miR-6747-3p, hsa-miR-6747-5p, hsa-miR-6748-3p, hsa-miR-6748-5p, hsa-miR-675-3p, hsa-miR-6751-3p, hsa-miR-6754-5p, hsa-miR-6756-5p, hsa-miR-676-5p, hsa-miR-6760-3p, hsa-miR-6760-5p, hsa-miR-6763-5p, hsa-miR-6764-3p, hsa-miR-6764-5p, hsa-miR-6765-3p, hsa-miR-6765-5p, hsa-miR-6766-5p, hsa-miR-6768-3p, hsa-miR-6768-5p, hsa-miR-6769a-5p, hsa-miR-6769b-5p, hsa-miR-6770-5p, hsa-miR-6772-3p, hsa-miR-6776-5p, hsa-miR-6778-3p,
hsa-miR-6778-5p, hsa-miR-6779-5p, hsa-miR-6780a-3p, hsa-miR-6780a-5p, hsa-miR-6780b-3p, hsa-miR-6780b-5p, hsa-miR-6781-3p, hsa-miR-6783-3p, hsa-miR-6783-5p, hsa-miR-6785-5p, hsa-miR-6787-3p, hsa-miR-6788-3p, hsa-miR-6788-5p, hsa-miR-6790-3p, hsa-miR-6790-5p, hsa-miR-6791-3p, hsa-miR-6792-3p, hsa-miR-6792-5p, hsa-miR-6793-3p, hsa-miR-6794-3p, hsa-miR-6794-5p, hsa-miR-6796-3p, hsa-miR-6797-5p, hsa-miR-6800-3p, hsa-miR-6804-5p,
hsa-miR-6807-5p, hsa-miR-6808-5p, hsa-miR-6809-3p, hsa-miR-6812-3p, hsa-miR-6812-5p, hsa-miR-6814-5p, hsa-miR-6817-3p, hsa-miR-6817-5p, hsa-miR-6818-3p, hsa-miR-6818-5p, hsa-miR-6819-5p, hsa-miR-6821-3p, hsa-miR-6821-5p, hsa-miR-6823-3p, hsa-miR-6824-3p, hsa-miR-6825-5p, hsa-miR-6827-3p, hsa-miR-6828-5p, hsa-miR-6829-3p, hsa-miR-6829-5p, hsa-miR-6832-5p, hsa-miR-6833-3p, hsa-miR-6835-3p, hsa-miR-6836-3p, hsa-miR-6837-3p,
hsa-miR-6838-5p, hsa-miR-6839-3p, hsa-miR-6839-5p, hsa-miR-6840-3p, hsa-miR-6840-5p, hsa-miR-6843-3p, hsa-miR-6844, hsa-miR-6845-3p, hsa-miR-6847-5p, hsa-miR-6848-3p, hsa-miR-6849-3p, hsa-miR-6852-5p, hsa-miR-6855-5p, hsa-miR-6857-5p, hsa-miR-6858-5p, hsa-miR-6859-3p, hsa-miR-6859-5p, hsa-miR-6860, hsa-miR-6864-3p, hsa-miR-6866-3p, hsa-miR-6867-5p, hsa-miR-6868-3p, hsa-miR-6870-5p, hsa-miR-6871-5p, hsa-miR-6872-3p,
hsa-miR-6873-3p, hsa-miR-6873-5p, hsa-miR-6874-3p, hsa-miR-6874-5p, hsa-miR-6875-3p, hsa-miR-6875-5p, hsa-miR-6878-5p, hsa-miR-6880-5p, hsa-miR-6881-3p, hsa-miR-6882-3p, hsa-miR-6883-5p, hsa-miR-6884-3p, hsa-miR-6884-5p, hsa-miR-6885-3p, hsa-miR-6887-3p, hsa-miR-6890-3p, hsa-miR-6891-5p, hsa-miR-6892-3p, hsa-miR-6892-5p, hsa-miR-6893-5p, hsa-miR-6895-3p, hsa-miR-7-5p, hsa-miR-708-5p, hsa-miR-7106-5p, hsa-miR-7107-5p,
hsa-miR-7108-3p, hsa-miR-7110-3p, hsa-miR-7111-3p, hsa-miR-7111-5p, hsa-miR-7112-3p, hsa-miR-7113-3p, hsa-miR-7151-3p, hsa-miR-7152-5p, hsa-miR-7153-5p, hsa-miR-7154-3p, hsa-miR-7155-3p, hsa-miR-7156-3p, hsa-miR-7156-5p, hsa-miR-7158-3p, hsa-miR-7159-3p, hsa-miR-7159-5p, hsa-miR-7160-5p, hsa-miR-744-3p, hsa-miR-744-5p, hsa-miR-7515, hsa-miR-758-3p, hsa-miR-758-5p, hsa-miR-759, hsa-miR-764, hsa-miR-765,
hsa-miR-766-3p, hsa-miR-766-5p, hsa-miR-767-5p, hsa-miR-769-5p, hsa-miR-7703, hsa-miR-7706, hsa-miR-7845-5p, hsa-miR-7847-3p, hsa-miR-7849-3p, hsa-miR-7850-5p, hsa-miR-7854-3p, hsa-miR-7977, hsa-miR-8054, hsa-miR-8061, hsa-miR-8062, hsa-miR-8063, hsa-miR-8064, hsa-miR-8066, hsa-miR-8068, hsa-miR-8069, hsa-miR-8077, hsa-miR-8080, hsa-miR-8083, hsa-miR-8085, hsa-miR-8089,
hsa-miR-8485, hsa-miR-873-5p, hsa-miR-875-3p, hsa-miR-876-3p, hsa-miR-877-3p, hsa-miR-877-5p, hsa-miR-887-5p, hsa-miR-888-3p, hsa-miR-888-5p, hsa-miR-889-3p, hsa-miR-890, hsa-miR-891b, hsa-miR-892b, hsa-miR-9-5p, hsa-miR-921, hsa-miR-92a-2-5p, hsa-miR-92a-3p, hsa-miR-93-3p, hsa-miR-93-5p, hsa-miR-933, hsa-miR-939-3p, hsa-miR-939-5p, hsa-miR-940, hsa-miR-942-3p, hsa-miR-942-5p,
hsa-miR-944, hsa-miR-95-3p, hsa-miR-95-5p, hsa-miR-9500, hsa-miR-96-5p, hsa-miR-98-3p, hsa-miR-98-5p, hsa-miR-99a-5p, hsa-miR-99b-3p

microRNA set: Hedgehog signaling pathway
